NOS1AP (Homo sapiens): relations recorded in MSigDB transcription factor motif sets

NOS1AP has its expression controlled by FOXO4; RXRA; SRY; TBP; TCF3.